Gene-disease associations from all sources, text mining included, DisGeNET
Organism: Homo sapiens

Fused sternal ossification centers: PTCH1, CD96
Fused thoracic vertebrae: FLNB
Fusiform Aneurysm: MMP1, CFD
Fusion of middle ear ossicles: TFAP2A
Fusion of midphalangeal joints: NOG
Fusion of the left and right thalami: PTCH1
Fusion-Negative Alveolar Rhabdomyosarcoma: FOXO1
Fusion-Negative Rhabdomyosarcoma: PAX7, FOXO1, MIR206
G6PD TOMAH PHENOTYPE: G6PD
GABRIELE-DE VRIES SYNDROME: YY1
GALACTOSE EPIMERASE DEFICIENCY, SEVERE: GALE
GALACTOSIALIDOSIS, ADULT: CTSA
GALACTOSIALIDOSIS, EARLY INFANTILE: CTSA
GALACTOSIALIDOSIS, LATE INFANTILE: CTSA
GALLBLADDER DISEASE 4: ABCG8
GALLOWAY-MOWAT SYNDROME 1: WDR73, ZNF592, SCAND2P
GALLOWAY-MOWAT SYNDROME 2, X-LINKED: LAGE3
GALLOWAY-MOWAT SYNDROME 3: OSGEP
GALLOWAY-MOWAT SYNDROME 4: TP53RK
GALLOWAY-MOWAT SYNDROME 5: TPRKB
GALNS Deficiency: GALNS, GLB1, APRT
GASTRIC CANCER SUSCEPTIBILITY AFTER H. PYLORI INFECTION: IL1B
GASTROINTESTINAL STROMAL TUMOR, FAMILIAL: KIT
GAUCHER DISEASE, ATYPICAL, DUE TO SAPOSIN C DEFICIENCY: PSAP
GAUCHER DISEASE, PERINATAL LETHAL: GBA, MTHFR
GAZE PALSY, FAMILIAL HORIZONTAL, WITH PROGRESSIVE SCOLIOSIS, 1: ROBO3, DCC, HOXA1
GAZE PALSY, FAMILIAL HORIZONTAL, WITH PROGRESSIVE SCOLIOSIS, 2: DCC
GELEOPHYSIC DYSPLASIA 1: ADAMTSL2
GELEOPHYSIC DYSPLASIA 2: FBN1
GELEOPHYSIC DYSPLASIA 3: LTBP3
GEMSS syndrome: FBN1
GENERALIZED EPILEPSY WITH FEBRILE SEIZURES PLUS, TYPE 1: SCN1B
GENERALIZED EPILEPSY WITH FEBRILE SEIZURES PLUS, TYPE 2: SCN1A, SCN1A-AS1, ADRA1D, ELANE
GENERALIZED EPILEPSY WITH FEBRILE SEIZURES PLUS, TYPE 3: GABRG2
GENERALIZED EPILEPSY WITH FEBRILE SEIZURES PLUS, TYPE 9: STX1B
GENIOSPASM 1: KCTD7
GERBICH BLOOD GROUP SYSTEM, GERBICH PHENOTYPE: GYPC
GHOSAL HEMATODIAPHYSEAL SYNDROME: TBXAS1
GIANT AXONAL NEUROPATHY 2, AUTOSOMAL DOMINANT: DCAF8
GIANT PIGMENTED HAIRY NEVUS: NRAS, HRAS, MC1R, MAP2K7, RAF1
